Transcription factor: ZSCAN32 (zinc finger and SCAN domain containing 32)
Species: Homo sapiens
Database: ChEA3 tissue library, retina
Content: genes co-expressed with the factor in samples of this tissue

Co-expressed genes (300):
ZNF263, SLC7A6OS, IST1, RANBP10, CIAPIN1, GLOD4, ZNF174, AP000275.65, ATXN1L, NKRF, USP27X, ZNF473, EIF2AK1, COQ9, SMG8, CTNNBL1, SRR, RPL26, RPS15A, OSER1, NEDD4L, PDRG1, RRN3, UTP14A, ARMCX6,
RPL17, TXNDC12, CTD-2132N18.3, COPS3, CMTR2, MBD1, SMG1P2, DPM1, RSL24D1, KARS1, ARMCX5, MRPL45, RPL23, IFT52, ZNF317, ZNF57, AKIRIN1, N4BP1, EIF1, SNX11, ACTR5, UTP4, ZNF410, TAFAZZIN, NXT1,
ZNF222, NXT2, PSMD7, RBMX2, TMEM186, PDCD7, INTS14, RSL1D1, AP2B1, EOLA2, ZNF468, KRT10-AS1, SEPHS2, CILP2, AAR2, SUGP1, SLC39A6, ZCCHC3, ZNF18, TGIF2-RAB5IF, RNFT1, MTCP1, RPS4X, AC007192.4, CCT8,
RPL17-C18orf32, BTN2A1, ZC3H7A, MLX, ZNF565, CWC25, CTD-3214H19.4, AC005251.3, ATG4A, PRMT5, DDX19B, FASTKD5, CENPBD1P, BTG3, GCC1, SKP1P1, PFDN4, RNF114, AC006486.9, DLST, ZNF137P, RSAD1, STX16, CD2BP2, RPL7P23,
RPS6P25, EIF4BP7, RP11-288E14.2, RP4-734P14.4, CRLS1, CABYR, RP11-212D19.4, EEF1A1P1, RP11-665C16.9, ZNF449, NIP7, DERL2, TIMM22, ERAL1, TVP23C-CDRT4, AARS1, NEDD8-MDP1, PDCD2L, MAGOH, ACAA2, RP11-196I18.3, SNRPB2, NR2C2AP, DKC1, MED31,
POLR2C, FAM53C, CTD-2331H12.5, RAE1, MTHFSD, EIF3D, RTCB, RPRD1B, RBM12, NARS1, SUCLG1, RPL41P2, YJEFN3, UBQLN4, GFER, SNX19P2, ALG2, RP11-111K18.1, PHF5A, ELP2, GPR107, TIGD7, TBC1D3I, CYB561D1, MRPS36P1,
DERL1, JADE3, MRPL49, ATMIN, ATP5F1EP2, GGA3, XRN2, EIF3H, SIRAL1, PATL1, GP1BA, ARMC10P1, RPS3, RPS7P1, IMPACT, PBDC1, BCL2L1, RPL21P131, CIAO2B, TAF4, RP11-592N21.1, PEX5, TRIP4, RPS3AP6, RP11-697E2.6,
TMX2, TMEM268, DRG2, ARL2-SNX15, MORF4L2, NPIPA7, RP11-796G6.1, UBE2Q1, HEATR6, PHKA2, PSMA4, RNF185, SPIRE1, FECH, AP1G1, NPIPP1, MAPRE1, ADIPOR2, METTL9, NOB1, RP11-49K24.6, MIEF1, SARS1, HSP90AB1, TRPC4AP,
APP, ANKHD1-EIF4EBP3, TRIB3, MC1R, DDX28, SPCS2P4, CH507-9B2.4, ZNF416, RP11-745O10.4, RPS3AP26, TTC4, ERP44, E2F4, ATP5F1AP3, PSME2, STK24P1, JPT2, PIGU, TIMM8A, CPNE1, RP11-64K7.1, ZNF77, ZNF845, YWHAE, DAZAP2,
CSNK2A1, HSPA9, TRAPPC2L, RPL34P34, RPL7P50, TCP1, SIRT7, TBC1D20, EEF1A1P6, NRDC, PARP4P1, RP11-79E3.1, HSP90AB2P, HSPE1P3, NAP1L1P1, STARD3, AARSD1, ELAC1, FMNL2, ARMC7, GFM2, AC084219.2, ASXL1, PRELID1P1, RPL3P2,
CTD-2574D22.6, PLRG1, TOP1, AC002398.9, ARMCX3, ZBTB33, TCEA1P2, TAB2, ELP5, PIP4K2C, RPL9P2, CTC-260F20.3, HAX1, COG8, HDAC3, NPIPA3, ACADVL, RP11-48B14.1, HSPA13, DRG1, NOP56, DHX40, SULT1A3, AK2, RPN2,
CTD-2583A14.11, GANAB, STIP1, MPHOSPH6, NBPF11, EEF1A1, DUS2, RPF2, IGBP1, TMEM39A, CCT4, DHX35, METTL16, PSME3, TM9SF4, EIF2S2, SNAP23, CRAMP1, TGDS, EEF1A1P2, EARS2, RBL2, POLG2, EDC3, HSPA9P1
